Organism: Candida dubliniensis CD36
Source: Gene Ontology annotations
Aspect: molecular function
Evidence codes: IEA electronic annotation

Genes annotated directly (1):
- CD36_22490 (phosphatidylinositol-3-/phosphoinositide 5-phosphatase): enables, IEA

GO term: inositol-2,4,5,6-tetrakisphosphate 5-phosphatase activity
Catalysis of the reaction: 1D-myo-inositol 2,4,5,6-tetrakisphosphate + H2O = 1D-myo-inositol 2,4,6-trisphosphate + phosphate.
Identifier: GO:1990650
Parent terms: is a inositol tetrakisphosphate phosphatase activity
